Gene list: desipramine CTD 00005772
Species: Homo sapiens
Database: Enrichr library DSigDB
Set type: genes related to a drug: targets, kinase assay hits, perturbation signatures and literature links
Resource: http://tanlab.ucdenver.edu/DSigDB/DSigDBv1.0/

Genes (26):
- ALPP (alkaline phosphatase, placental)
- ARSA (arylsulfatase A)
- CASP3 (caspase 3)
- CCL5 (C-C motif chemokine ligand 5)
- CYP1A2 (cytochrome P450 family 1 subfamily A member 2)
- CYP2A6 (cytochrome P450 family 2 subfamily A member 6)
- CYP2C19 (cytochrome P450 family 2 subfamily C member 19)
- CYP2C9 (cytochrome P450 family 2 subfamily C member 9)
- CYP2D6 (cytochrome P450 family 2 subfamily D member 6 (gene/pseudogene))
- CYP2E1 (cytochrome P450 family 2 subfamily E member 1)
- CYP3A4 (cytochrome P450 family 3 subfamily A member 4)
- HTR1A (5-hydroxytryptamine receptor 1A)
- IFNA1 (interferon alpha 1)
- KCNH2 (potassium voltage-gated channel subfamily H member 2)
- MAPK1 (mitogen-activated protein kinase 1)
- MAPK14 (mitogen-activated protein kinase 14)
- MAPK3 (mitogen-activated protein kinase 3)
- MAPK8 (mitogen-activated protein kinase 8)
- NFE2L2 (NFE2 like bZIP transcription factor 2)
- NR3C1 (nuclear receptor subfamily 3 group C member 1)
- SLC22A2 (solute carrier family 22 member 2)
- SLC6A2 (solute carrier family 6 member 2)
- SMPD1 (sphingomyelin phosphodiesterase 1)
- TAAR1 (trace amine associated receptor 1)
- THPO (thrombopoietin)
- TNF (tumor necrosis factor)
